# perinatal necrotizing enterocolitis

Organism: Drosophila melanogaster
Source: Alliance of Genome Resources disease annotations
Evidence codes: IEA electronic annotation

ENTEROCOLITIS with extensive ulceration (ULCER) and NECROSIS. It is observed primarily in LOW BIRTH WEIGHT INFANT.

Associated genes (13):
- Ask1 (Apoptotic signal-regulating kinase 1): marker via orthology, IEA based on MAP3K5 (Hsa)
- Atg6 (Autophagy-related 6): marker via orthology, IEA based on BECN1 (Hsa)
- BNIP3 (BNIP3): marker via orthology, IEA based on BNIP3 (Hsa)
- cue (cueball): implicated via orthology, IEA based on Egf (Rno)
- Hml (Hemolectin): marker via orthology, IEA based on Muc2 (Rno)
- key (kenny): implicated via orthology, IEA based on Ikbkg (Rno)
- Parp1 (Poly-(ADP-ribose) polymerase 1): marker via orthology, IEA based on PARP1 (Hsa); IEA based on Parp1 (Rno)
- pyd (polychaetoid): marker via orthology, IEA based on Tjp1 (Rno)
- Tehao (tehao): marker via orthology, IEA based on Tlr1 (Rno), Tlr2 (Rno), Tlr4 (Rno), Tlr6 (Rno)
- Tl (Toll): marker via orthology, IEA based on Tlr2 (Rno), Tlr4 (Rno), Tlr6 (Rno)
- Toll-4 (Toll-4): marker via orthology, IEA based on Tlr1 (Rno)
- Toll-9 (Toll-9): marker via orthology, IEA based on Tlr1 (Rno), Tlr2 (Rno), Tlr6 (Rno)
- Tollo (tollo): marker via orthology, IEA based on Tlr4 (Rno)

Identifier: DOID:8677
Synonyms: NEC; necrotizing enterocolitis; necrotizing enterocolitis in fetus or newborn; perinatal necrotising enterocolitis; pseudomembranous enterocolitis in newborn
Parent terms: is a Enterocolitis
